GO term: coreceptor-mediated virion attachment to host cell
Species: Homo sapiens
Database: Gene Ontology annotations
Description: The process by which a virion attaches to a host cell by binding to a co-receptor on the host cell surface.
Identifier: GO:0046814
Synonyms: virion attachment, binding of host cell surface coreceptor
Parent terms: is a virion attachment to host cell
Aspect: biological process
Evidence codes: IDA direct assay

Genes annotated directly (1):
- NECTIN2 (nectin cell adhesion molecule 2): involved in, IDA in interaction with taxon 10310 PMID:12915581
